Osteoblast Signaling(Homo sapiens)
Homo sapiens, Harmonizome dataset WikiPathways Pathways 2014

Link: http://www.wikipathways.org/instance/WP322_r79496
Set type: pathway

Genes (14):
BGLAP COL1A1 FGF23 IBSP ITGAV ITGB3 PDGFB PDGFRA PDGFRB PTH PTH1R SLC17A2 TNFRSF11B TNFSF11
